# Peptic ulcer (excl. esophageal)

Organism: Homo sapiens
Source: Enrichr library PheWeb 2019
Set type: genes mapped to variants associated with a trait
Resource: http://pheweb.sph.umich.edu/

Genes (19):
- COL4A1 (collagen type IV alpha 1 chain)
- NEXMIF (neurite extension and migration factor)
- CPEB4 (cytoplasmic polyadenylation element binding protein 4)
- CNTNAP2 (contactin associated protein 2)
- LMX1B (LIM homeobox transcription factor 1 beta)
- FARS2 (phenylalanyl-tRNA synthetase 2, mitochondrial)
- AC011897.1
- HTR2A (5-hydroxytryptamine receptor 2A)
- GLUD2 (glutamate dehydrogenase 2)
- ADA (adenosine deaminase)
- PGPEP1L (pyroglutamyl-peptidase I like)
- SYNJ2 (synaptojanin 2)
- ADAMTS20 (ADAM metallopeptidase with thrombospondin type 1 motif 20)
- CCDC80 (coiled-coil domain containing 80)
- SLC16A2 (solute carrier family 16 member 2)
- SP3 (Sp3 transcription factor)
- SNX9 (sorting nexin 9)
- TRPC7 (transient receptor potential cation channel subfamily C member 7)
- OLIG3 (oligodendrocyte transcription factor 3)
